nuclear polyadenylation-dependent rRNA catabolic process (GO:0071035)
Homo sapiens, miEAA, GO Annotations indirect mature

microRNAs (148):
hsa-miR-3611 hsa-miR-1238-5p hsa-miR-665 hsa-miR-10a-5p hsa-miR-887-5p hsa-miR-564 hsa-miR-1285-3p hsa-miR-4320 hsa-miR-24-3p hsa-miR-616-5p hsa-miR-302f hsa-miR-1207-5p hsa-miR-7977 hsa-miR-4797-5p hsa-miR-485-5p hsa-miR-7705 hsa-miR-5690 hsa-miR-1-3p hsa-miR-6829-3p hsa-miR-6741-3p hsa-miR-149-3p hsa-miR-30b-3p hsa-miR-6779-5p hsa-miR-214-5p hsa-miR-1910-3p
hsa-miR-6890-3p hsa-miR-1271-5p hsa-miR-6736-5p hsa-miR-6791-3p hsa-miR-769-5p hsa-miR-1281 hsa-miR-4437 hsa-miR-7150 hsa-miR-541-5p hsa-miR-4433a-3p hsa-miR-6883-5p hsa-miR-6512-3p hsa-miR-4421 hsa-miR-612 hsa-miR-6077 hsa-miR-1257 hsa-miR-1262 hsa-miR-508-5p hsa-miR-96-5p hsa-miR-30c-2-3p hsa-miR-4701-3p hsa-miR-1827 hsa-miR-1307-3p hsa-miR-4537 hsa-miR-6499-3p
hsa-miR-6070 hsa-miR-10b-5p hsa-miR-4485-5p hsa-miR-182-5p hsa-miR-7151-3p hsa-miR-378g hsa-miR-550a-3-5p hsa-miR-6742-3p hsa-miR-766-3p hsa-miR-550a-5p hsa-miR-891a-3p hsa-miR-4674 hsa-miR-890 hsa-miR-6516-5p hsa-miR-4252 hsa-miR-3187-5p hsa-miR-4772-3p hsa-miR-4284 hsa-miR-1304-3p hsa-miR-4763-3p hsa-miR-3188 hsa-miR-3190-3p hsa-miR-6776-5p hsa-miR-6785-5p hsa-miR-371a-5p
hsa-miR-3689a-3p hsa-miR-6787-3p hsa-miR-4725-5p hsa-miR-373-5p hsa-miR-4480 hsa-miR-1276 hsa-miR-7-5p hsa-miR-6746-5p hsa-miR-6780a-5p hsa-miR-339-5p hsa-miR-759 hsa-miR-372-5p hsa-miR-1271-3p hsa-miR-30a-3p hsa-miR-3689c hsa-miR-196a-3p hsa-miR-5699-3p hsa-miR-5193 hsa-miR-519e-5p hsa-miR-382-5p hsa-miR-6788-5p hsa-miR-4478 hsa-miR-3174 hsa-miR-3689b-3p hsa-miR-4645-3p
hsa-miR-6720-5p hsa-miR-613 hsa-miR-4736 hsa-miR-371b-5p hsa-miR-6771-5p hsa-miR-6799-5p hsa-miR-4481 hsa-miR-4638-5p hsa-miR-661 hsa-miR-5189-5p hsa-miR-4758-5p hsa-miR-30c-1-3p hsa-miR-6514-3p hsa-miR-6860 hsa-miR-484 hsa-miR-515-5p hsa-miR-4695-3p hsa-miR-155-5p hsa-miR-383-3p hsa-miR-3929 hsa-miR-4768-3p hsa-miR-1273h-5p hsa-miR-136-5p hsa-miR-4312 hsa-miR-4786-5p
hsa-miR-7106-5p hsa-miR-365a-3p hsa-miR-4649-3p hsa-miR-206 hsa-miR-194-3p hsa-miR-5586-3p hsa-miR-193b-3p hsa-miR-6511a-5p hsa-miR-30a-5p hsa-miR-455-3p hsa-miR-6849-3p hsa-miR-219b-3p hsa-miR-7160-5p hsa-miR-6884-5p hsa-miR-542-3p hsa-miR-6128 hsa-miR-6811-3p hsa-miR-5693 hsa-miR-6767-3p hsa-miR-222-3p hsa-miR-4728-5p hsa-miR-939-3p hsa-miR-4745-5p
